# megalocornea

Organism: Rattus norvegicus
Source: Rat Genome Database disease ontology annotations
Evidence codes: ISO sequence orthology

A corneal disease that is characterized by a bilaterally enlarged corneal diameter without an increase in intraocular pressure and that has material basis in mutation in the CHRDL1 gene.

Genes annotated directly (10):
- Cyp1b1 (cytochrome P450, family 1, subfamily b, polypeptide 1): ISO from ClinVar PMID:25741868
- Map3k7 (mitogen activated protein kinase kinase kinase 7): ISO from ClinVar PMID:25741868
- Set (Set nuclear proto-oncogene): ISO from ClinVar PMID:25741868
- Nfix (nuclear factor I X): ISO from ClinVar PMID:25741868
- Commd8 (COMM domain containing 8): ISO from ClinVar PMID:25741868
- Kmt2d (lysine methyltransferase 2D): ISO from ClinVar
- Chrdl1 (chordin-like 1): ISO from CTD; ISO from OMIM; ISO from ClinVar PMID:22284829
- Cacna1c (calcium voltage-gated channel subunit alpha1 C): ISO from ClinVar
- Col11a1 (collagen type XI alpha 1 chain): ISO from ClinVar PMID:25741868
- Ltbp2 (latent transforming growth factor beta binding protein 2): ISO PMID:22025892

Identifier: DOID:0060305
Synonyms: anterior megalophthalmos; congenital anterior megalophthalmia; MGC1; MGCN
Parent terms: is a X-linked recessive disease; is a corneal disease; is a Hereditary Eye Diseases
Child terms with annotated genes: Microspherophakia and/or Megalocornea, with Ectopia Lentis and with or without Secondary Glaucoma (1)
